Grepafloxacin
Homo sapiens, Harmonizome dataset HMDB Metabolites of Enzymes

Link: http://www.hmdb.ca/metabolites/HMDB14509
Set type: metabolite
Association: protein-metabolite associations by manual literature curation
Measurement: association by literature curation

Genes (8):
ABCB1, ABCC1, ABCC2, CYP1A2, CYP3A4, SLC22A2, SLC22A5, SLC22A6
